# regulation of protein localization (GO:0032880)

Organism: Caenorhabditis elegans
Source: WormEnrichr library GO Biological Process AutoRIF
Set type: genes linked to the term through PubMed papers that mention both

Genes (175):
lin-3, catp-6, farl-11, dsh-2, inx-11, rme-2, cav-2, inx-19, inx-10, pha-1, mpk-1, chdp-1, slo-2, arf-1, nud-2, kin-19, skn-1, lin-2, Y82E9BR.3, F15E6.3, ifb-2, unc-38, cdc-73, C30H6.8, dpy-27,
npp-14, lin-35, mml-1, unc-63, tub-1, utx-1, tpxl-1, unc-6, cacn-1, mdt-15, mig-10, hif-1, unc-40, unc-2, eat-4, pat-3, lin-7, agef-1, unc-23, par-5, gld-1, pbo-4, wsp-1, ari-1.1, ced-4,
smc-4, rtfo-1, sup-37, lig-4, unc-9, cmk-1, ced-10, lin-10, lin-18, ced-3, dyf-19, cct-7, cav-1, lit-1, unc-116, brc-1, pafo-1, aex-3, F46C5.9, htz-1, glo-3, mdl-1, unc-34, cct-5, erm-1,
apr-1, msp-152, cdk-1, gck-1, wdr-46, mdt-30, acr-12, crh-1, inx-16, daf-31, ztf-8, ctl-1, sup-35, trx-3, unc-101, bkip-1, daf-7, lev-1, mig-5, eff-1, inx-18, rei-1, mafr-1, lrk-1, lars-1,
mex-5, mys-1, daf-16, hlh-30, let-23, dlk-1, skp-1, pal-1, ina-1, inx-1, spn-4, csnk-1, wrm-1, puf-8, mex-3, lev-8, daf-28, hsp-16.2, ard-1, gpr-1, nhr-49, hal-3, daf-2, nhx-2, mdt-6,
cil-7, cgh-1, fbf-2, rsa-2, ins-1, clec-160, sod-3, unc-29, ptrn-1, rheb-1, let-653, glr-1, leo-1, C56E6.2, cnb-1, sun-1, par-4, smo-1, egl-5, rab-3, catp-7, mdt-28, mys-2, mig-2, dyf-11,
mxl-2, vab-3, sys-1, lmp-1, catp-5, tra-3, ceh-22, sup-36, xpf-1, pbo-1, ubc-18, him-6, nhr-66, ctr-9, ftt-2, ckk-1, unc-115, cam-1, zyg-12, fbf-1, air-2, egl-19, aff-1, klp-7, rpm-1
